Organism: Mus musculus
Source: miEAA, miRTarBase mature

microRNAs (5):
- mmu-miR-3066-5p
- mmu-miR-1933-3p
- mmu-miR-453
- mmu-miR-434-3p
- mmu-miR-124-3p

microRNA set: Wdr34
